Organism: Homo sapiens
Source: Human Phenotype Ontology gene annotations

Genes with this phenotype in their diseases (1):
- F13B: factor XIII, b subunit, deficiency of (OMIM:613235, 2/2)

Phenotype: Factor XIII subunit B deficiency
Deficiency of factor XIII subunit B, leading to a reduced factor XIII activity. Activated Factor XIII cross-links fibrin polymers solidifying the clot.
Identifier: HP:0040234
Synonyms: Reduced factor XIII, subunit B
Parent terms: is a Reduced factor XIII activity
